GO Biological Process GeneRIF
Organism: Drosophila melanogaster
Source: FlyEnrichr
Each entry lists genes linked to the term through PubMed papers that mention both.

## lipoprotein metabolic process (GO:0042157)
Genes: inaE, Wnt5, TBPH, hh, LpR2, Axn, mTor, Apoltp

## long-chain fatty-acyl-CoA biosynthetic process (GO:0035338)
Genes: dpp, AANATL2, hll, wat, bgm, CG6178, Acsl

## long-chain fatty-acyl-CoA metabolic process (GO:0035336)
Genes: dpp, AANATL2, hll, wat, bgm, CG6178, Acsl

## long-term memory (GO:0007616)
Genes: Moe, ps, Gug, orb2

## long-term synaptic depression (GO:0060292)
Genes: 192347, 248485, cac, S6kII, Fmr1, Atx2

## lysine catabolic process (GO:0006554)
Genes: LKRSDH, Arc1, Jarid2, alphaTub84B, for, G9a, trr

## mRNA methylation (GO:0080009)
Genes: Tip60, pod1, wisp, aub, csul, Dp1, Nsun2

## mRNA polyadenylation (GO:0006378)
Genes: MTPAP, wisp, grk, aub, Dcr-2, ps, orb2

## mRNA transport (GO:0051028)
Genes: mir-1, Moe, Rae1, Nedd4, Arp1, Nup98-96, mah, osk

## macrophage activation (GO:0042116)
Genes: hop, heix, chn, Fhos, Ras85D, Rok

## maintenance of polarity of follicular epithelium (GO:0042248)
Genes: ph-p, EcR, Dg, Pak, ph-d, trol

## maintenance of protein location (GO:0045185)
Genes: baz, Hsp60C, sna, cid, ato

## maintenance of protein location in cell (GO:0032507)
Genes: baz, Hsp60C, sna, cid, ato

## maintenance of rDNA (GO:0043007)
Genes: SA2, S6k, vvl, kni, mod(mdg4)

## malate metabolic process (GO:0006108)
Genes: Gpdh1, MED24, Sod1, 5656948, 5656949, Men

## male gamete generation (GO:0048232)
Genes: lin-52, Myb, cnn, cid, Ebp, Gem3

## male germline ring canal formation (GO:0030726)
Genes: nesd, cindr, chb, flw, Src64B

## male gonad development (GO:0008584)
Genes: p53, Rab5, dpp, Wnt4, BigH1, bam

## male meiosis chromosome separation (GO:0051308)
Genes: 192347, Hmr, Grip84, aurB, Incenp, Lhr, Topors, mei-S332

## male pronucleus assembly (GO:0035039)
Genes: tap, asf1, yem, Hira

## male sex differentiation (GO:0046661)
Genes: chinmo, Wnt4, CG12744, tra, BigH1, bam

## meiosis II cytokinesis (GO:0007111)
Genes: 192347, aurB, nesd, RtGEF, Incenp, scra, mei-S332, chb

## meiotic DNA double-strand break formation (GO:0042138)
Genes: mei-41, pds5, Brca2, tefu, ball, CycG

## meiotic DNA integrity checkpoint (GO:0044778)
Genes: p53, mei-41, lok, Rad9, Set8, tefu

## meiotic recombination checkpoint (GO:0051598)
Genes: SRPK, mu2, Hus1-like, pch2, ball, spn-A, CycG

## meiotic sister chromatid cohesion, centromeric (GO:0051754)
Genes: sunn, Sse, SMC1, ord

## membrane addition at site of cytokinesis (GO:0007107)
Genes: sau, Sec5, sti, Cog7, Rab1

## membrane protein intracellular domain proteolysis (GO:0031293)
Genes: dx, Socs36E, Delta, N

## mesoderm development (GO:0007498)
Genes: fog, aop, dpp, Pngl, FoxL1, pnt, T48

## mesodermal cell fate specification (GO:0007501)
Genes: H15, mid, Mef2, tin, pnr

## metal ion transport (GO:0030001)
Genes: 192347, Stim, Piezo, foi, polo, Miro, Orai, Itpr

## metaphase/anaphase transition of mitotic cell cycle (GO:0007091)
Genes: Cks30A, Cdk1, fzy, BubR1, mad2, CycA

## methionine biosynthetic process (GO:0009086)
Genes: jhamt, Sin3A, TrpA1, Gnmt, Sam-S

## methionine metabolic process (GO:0006555)
Genes: jhamt, Sin3A, TrpA1, Gnmt, Sam-S

## miRNA mediated inhibition of translation (GO:0035278)
Genes: mir-960, 3772097, 3772435, 3772549, SmD1

## microtubule cytoskeleton organization involved in mitosis (GO:1902850)
Genes: scra, pnut, nuf, Rab11, ncd, chb, Ran

## microtubule sliding (GO:0051012)
Genes: Klp10A, Patronin, pav, Dhc64C, Klp67A, ncd, Klp61F, Khc

## mitochondrial RNA catabolic process (GO:0000957)
Genes: MTPAP, Lrpprc2, AlaRS, Dref, Ccdc56, mTerf3, Suv3, mTTF

## mitochondrial fission (GO:0000266)
Genes: Drp1, Col4a1, vimar, park, Miro, Nmnat, Pink1

## mitochondrial fusion (GO:0008053)
Genes: Pink1, fh, Drp1, Col4a1, park, Nmnat

